Organism: Homo sapiens
Source: Enrichr library GeDiPNet 2023
Set type: genes associated with a disease
Resource: http://gedipnet.bicnirrh.res.in/

Genes (34):
AHCY, ANK1, BCOR, CD46, CFH, CFI, EPB42, FGA, FGB, FGG, FIP1L1, GNA14, HAVCR2, HELLPAR, IRF2BP2, NABP1, NGLY1, NPM1, NUMA1, PML, PRF1, PRKAR1A, RARA, SLC4A1, SLC7A7,
SPTA1, SPTB, STAT3, STAT5B, STX11, TBL1XR1, UNC13D, XIAP, ZBTB16

Gene list: Hypofibrinogenemia
